# NEK7 (NIMA related kinase 7)

Organism: Homo sapiens
Source: KEA3, GTEx.coexp library
Content: genes co-expressed with the kinase across GTEx samples

Co-expressed genes (300):
OSTM1, ITGA7, FRY, UBXN2A, MAP3K20, ACTN2, RAB21, NEXN, ZBTB47, MLYCD, IDH3A, TRAM2-AS1, SORBS2, PCGF5, HSPB8, ZNF106, NDUFA12, RAP2C-AS1, CDC73, SGCD, KIF1C, PDHA1, CKMT2, HSPB2, PPP1R12B,
RHOQ, CALCOCO2, ZNF271P, SSPN, PDHB, MYL3, CRYAB, NUDT7, GAB1, YAF2, NDUFA6, FYCO1, MSRB2, PDLIM5, HEY2, PIGK, GPD1L, IGSF5, LCLAT1, TM2D1, SLC41A1, CAV2, FBXO40, POLR3GL, PABPC5,
FABP3, MFN2, FZD4-DT, CHCHD3, CFL2, UQCRB, SGCB, ARHGEF6, PLCXD3, MEF2A, NFU1, CDIN1, WBP4, KCTD9, CAMK2D, MRPS23, SMYD1, ENAH, OGDH, TCAP, GIN1, NDUFB4, NDUFS1, MTCP1, RWDD1,
KIF13A, PRKG1, FUNDC2, SRL, ITGB1BP2, FAM177A1, MGST3, SYNPO, TIMMDC1, KLHL31, ASB1, ADPRHL1, RMDN1, NHLRC2, SDHA, PPFIBP1, SETD7, RNF14, S100A1, NKX2-5, DLD, FGF14-AS2, RD3L, PKIG, USP46-DT,
HRC, A2M-AS1, AKAP6, KIF5B, NEBL, RYR2, KLHL7, TECRL, MYLK3, VPS37A, VAMP3, PDE3A, LINC01505, RILPL1, LYPLAL1, HSPB7, CRPPA, PRKACA, UBE2Q2, PLCL1, POLR2M, JPH2, MYL12A, TNNI3K, ARL6IP5,
DMPK, HEATR5A, TMTC1, CCDC141, NIPSNAP3B, CLIC4, LSMEM2, CTF1, FAM20B, TMOD1, ATP5PF, PDE1C, MXRA7, KLHL24, TMEM106B, HSDL2, MAP4, COX7A1, HADHB, ENPP4, KCNJ8, PRKAR1A, NDUFAB1, OVAAL, ST3GAL6-AS1,
DDO, RBM20, PKP2, LAMB2, MPDZ, ZNF639, TPM1, LARGE1, PAM, LPP-AS2, CTNNA3, MYOM2, OXCT1, TAX1BP1, SLC25A30, ACOT9, KRABD2, GXYLT2, MTIF3, FILIP1, TENM2, ISCU, MBNL1, UNC45B, FHL2,
EID1, CDH2, XPR1, EMC2, FHOD3, LDB3, LINC01186, TNNT2, ATP5F1C, LIMCH1, ITGAV, MYOZ2, ERGIC2, PRKAA2, LRRC10, EPM2A, CHURC1, ACTC1, TMEM182, PAIP1, C1orf198, HSPB6, TMEM126A, POPDC1, METTL5,
PIGP, FBXL7, TRAK2, DNAJC19, CSRP3, LINC02502, NTMT2, ESD, SGCG, MPC1, EXOG, NNT, PDE4DIP, NAV2-AS2, PXDNL, LARP7, EDA, B3GALT2, FRMD3, SVIL-AS1, LINC02517, ALPK2, SMYD2, NPY6RP, EIF1B,
MYOM1, NSRP1, MSRB3, KATNAL1, RCAN2, NOAZFP, PLN, ZCCHC24, NFYB, ZEB1, HIKESHI, ETFDH, MYBPC3, HACD1, NES, GINM1, LINC00881, MRPL33, DMD, FITM2, CRIP2, DPY19L4, TNNI3, TIMM21, MAGI2-AS3,
ZEB2, LAPTM4B, SYNPO2L, NUDT4, DNAJC15, BPNT2, SBDS, GJA3, KLF12, TMEM14C, MMGT1, RBPMS2, RDH14, PPM1K, HSPB3, DUSP3, ENOX2, COMMD10, RO60, SNAPIN, SLC8A1, ATP2A2, OPN1SW, HHATL, DLAT,
COPZ2, POPDC2, NFE2L1, SLC25A4, VEZF1, KGD4, PRXL2C, NUBPL, NDUFS4, NDUFB6, SMPX, SMIM30, SORBS1, SMIM10, CSDC2, DAND5, NDUFB5, ARMCX1, DCTN6, CACNA1C, CASQ2, NDUFA1, LIN9, CAPZA2, SCN5A
